Organism: Nakaseomyces glabratus CBS 138
Source: Gene Ontology annotations
Aspect: molecular function
Evidence codes: IEA electronic annotation

Genes annotated directly (1):
- CAGL0M11484g: enables, IEA

GO term: shikimate 3-dehydrogenase (NADP+) activity
Catalysis of the reaction: shikimate + NADP+ = 3-dehydroshikimate + NADPH + H+.
Identifier: GO:0004764
Parent terms: is a oxidoreductase activity, acting on the CH-OH group of donors, NAD or NADP as acceptor
